# PMC5567228 F6

Organism: Homo sapiens
Source: Enrichr library PFOCR Pathways 2023
Set type: genes read from a pathway figure of a published paper
Resource: https://pfocr.wikipathways.org/

Genes (29):
APC, AXIN2, CALM1, CCND1, CD4, CD44, DAB2, DKK1, DVL2, ETS2, F11R, FN1, FRZB, HPRT1, IL6, LRP6, MDM2, MMP7, MYC, NLK, NRP1, RAC1, SFRP1, SRC, TAB1,
TCF4, TGFB1, TGFB2, WIF1

Study: PMC5567228
